Organism: Aspergillus nidulans FGSC A4
Source: Gene Ontology annotations
Aspect: biological process
Evidence codes: IBA biological aspect of ancestor; IEA electronic annotation

Genes annotated directly (3):
- ANIA_00163 (rho GDP-dissociation inhibitor): involved in, IEA
- ANIA_06618 (GTPase-activating protein GYP7): involved in, IEA
- avaA: involved in, IBA

GO term: regulation of vacuole fusion, non-autophagic
Any process that modulates the frequency, rate or extent of the fusion of two vacuole membranes to form a single vacuole.
Identifier: GO:0032889
Parent terms: is a regulation of vacuole organization
Regulates: regulates vacuole fusion, non-autophagic
